Gene list: MP:0003929 decreased heart rate variability
Species: Mus musculus
Database: Enrichr library MGI Mammalian Phenotype 2017
Set type: genes associated with a phenotype

Genes (15):
- Calca (calcitonin/calcitonin-related polypeptide, alpha)
- C9 (complement component 9)
- Sgip1 (SH3-domain GRB2-like (endophilin) interacting protein 1)
- Idua (iduronidase, alpha-L)
- Casq2 (calsequestrin 2)
- Gja8 (gap junction protein, alpha 8)
- Nhlh1 (nescient helix loop helix 1)
- Far2 (fatty acyl CoA reductase 2)
- Bbs5 (Bardet-Biedl syndrome 5)
- Ap4e1 (adaptor-related protein complex AP-4, epsilon 1)
- Ism2 (isthmin 2)
- Adra1a (adrenergic receptor, alpha 1a)
- Prkar1a (protein kinase, cAMP dependent regulatory, type I, alpha)
- Trip13 (thyroid hormone receptor interactor 13)
- Aif1 (allograft inflammatory factor 1)
